Organism: Homo sapiens
Source: Enrichr library PheWeb 2019
Set type: genes mapped to variants associated with a trait
Resource: http://pheweb.sph.umich.edu/

Genes (13):
- CASZ1 (castor zinc finger 1)
- CATSPERT (catsper channel auxiliary subunit tau)
- CHRM3 (cholinergic receptor muscarinic 3)
- DYNC1I1 (dynein cytoplasmic 1 intermediate chain 1)
- FAM76B (family with sequence similarity 76 member B)
- GFRA2 (GDNF family receptor alpha 2)
- KDR (kinase insert domain receptor)
- LSAMP (limbic system associated membrane protein)
- NEDD8 (NEDD8 ubiquitin like modifier)
- NEDD8-MDP1 (NEDD8-MDP1 readthrough)
- NYAP2 (neuronal tyrosine-phosphorylated phosphoinositide-3-kinase adaptor 2)
- PCDH1 (protocadherin 1)
- PTCHD4 (patched domain containing 4)

Gene set: Atherosclerosis of renal artery
